GO term: co-receptor binding
Species: Gallus gallus
Database: Gene Ontology annotations
Description: Binding to a coreceptor. A coreceptor acts in cooperation with a primary receptor to transmit a signal within the cell.
Identifier: GO:0039706
Parent terms: is a protein binding
Aspect: molecular function
Evidence codes: IBA biological aspect of ancestor; IEA electronic annotation

Genes annotated directly (3):
- DKK2 (dickkopf WNT signaling pathway inhibitor 2): enables, IBA
- DKK3 (dickkopf WNT signaling pathway inhibitor 3): enables, IBA
- LOC100858629 (dickkopf-related protein 1-like): enables, IBA

Genes annotated directly: enables, IEA (4):
- BMP4 (bone morphogenetic protein 4)
- WNT9B (Wnt family member 9B)
- NEO1 (neogenin 1)
- BMP2 (bone morphogenetic protein 2)
